# KIAA0907

Organism: Homo sapiens
Source: miEAA, NPInter mature

microRNAs (95):
- hsa-miR-942-5p
- hsa-miR-425-3p
- hsa-miR-138-2-3p
- hsa-miR-944
- hsa-miR-107
- hsa-miR-370-3p
- hsa-miR-152-3p
- hsa-miR-922
- hsa-miR-596
- hsa-miR-376a-3p
- hsa-miR-1261
- hsa-miR-616-3p
- hsa-miR-16-2-3p
- hsa-miR-29b-1-5p
- hsa-miR-575
- hsa-miR-195-3p
- hsa-miR-1305
- hsa-miR-520f-3p
- hsa-miR-4261
- hsa-miR-4326
- hsa-miR-542-3p
- hsa-miR-199b-5p
- hsa-miR-524-3p
- hsa-miR-203a-3p
- hsa-miR-301a-3p
- hsa-miR-373-3p
- hsa-miR-29a-3p
- hsa-miR-19b-1-5p
- hsa-miR-876-3p
- hsa-miR-4293
- hsa-miR-29c-3p
- hsa-miR-548s
- hsa-miR-23b-3p
- hsa-miR-135b-5p
- hsa-miR-525-3p
- hsa-miR-607
- hsa-miR-3144-3p
- hsa-miR-889-3p
- hsa-miR-4291
- hsa-miR-582-3p
- hsa-miR-1284
- hsa-miR-371a-3p
- hsa-miR-543
- hsa-miR-4272
- hsa-miR-454-3p
- hsa-miR-20b-3p
- hsa-miR-335-3p
- hsa-miR-338-3p
- hsa-miR-5195-3p
- hsa-miR-3167
- hsa-miR-630
- hsa-miR-3125
- hsa-miR-455-3p
- hsa-miR-489-3p
- hsa-miR-182-3p
- hsa-miR-188-3p
- hsa-miR-561-3p
- hsa-miR-548p
- hsa-miR-3194-5p
- hsa-miR-606
- hsa-miR-199a-5p
- hsa-miR-466
- hsa-miR-4295
- hsa-miR-301b-3p
- hsa-miR-877-3p
- hsa-miR-376b-3p
- hsa-miR-216a-3p
- hsa-miR-19a-3p
- hsa-miR-1324
- hsa-miR-497-3p
- hsa-miR-1185-5p
- hsa-miR-527
- hsa-miR-324-3p
- hsa-miR-518a-3p
- hsa-miR-3145-3p
- hsa-miR-1287-5p
- hsa-miR-4257
- hsa-miR-601
- hsa-miR-145-3p
- hsa-miR-29b-2-5p
- hsa-miR-330-3p
- hsa-miR-3161
- hsa-miR-6893-3p
- hsa-miR-520d-3p
- hsa-miR-103a-2-5p
- hsa-miR-130b-3p
- hsa-miR-520a-3p
- hsa-miR-23a-3p
- hsa-miR-339-5p
- hsa-miR-584-5p
- hsa-miR-605-5p
- hsa-miR-130a-3p
- hsa-miR-105-3p
- hsa-miR-1184
- hsa-miR-548l
